Organism: Homo sapiens
Source: Harmonizome dataset TargetScan Predicted Nonconserved microRNA Targets
Set type: microRNA
Association: target gene-microRNA associations predicted using nonconserved miRNA seed sequences
Measurement: association by computational motif search

Genes (419):
PCLO, KRIT1, EXOG, ENTPD7, MITF, SEC24C, TCP10L2, MCRS1, CXADR, ZNF555, PRUNE2, MYO1H, ZNF770, GSR, TUBE1, OGFOD1, TMEM168, GOSR2, NFATC4, PNLIPRP3, STAU2, SLC26A6, MSRA, MYF6, SLC25A43,
ANKRD6, MAPK9, SORCS1, PAPLN, JAKMIP3, SUCLA2, FMNL1, PRMT6, ZNF541, SNX3, WDR73, MCTP2, CLEC5A, GNB5, SUOX, LRRC69, TRMT10B, ZDHHC3, CLDN18, EIF4B, MGME1, PER3, ARSI, GLYAT, TNFSF10,
TIMM10B, KCNA6, CPAP, KASH5, NFX1, HOXD8, AKAP6, ENDOV, ERAP2, FLT1, MCAM, NXN, RGL1, ACTR3, PPP1R1B, LARS2, TACSTD2, CCN2, GRIN2C, CDHR1, ZXDA, MOCS1, MORN4, RHBDD1, EPHA4,
MAOB, PABIR1, CHURC1-FNTB, FNTB, DAGLA, CLTA, IL24, SIGLEC11, BORCS5, KANSL1L, KRTAP13-1, KIAA1549L, CHRNA3, HCN4, VAC14, FGF11, KLRF1, TPPP3, TLCD3A, UPK1B, FLII, ZXDB, SLC30A7, CPE, ZCCHC24,
ZNF33A, PPP1R3D, ZNF589, SEC14L2, GLT1D1, EPS15, AFG3L2, KCNA7, NRG3, MBD1, ERG28, AFAP1L1, SRPK2, WLS, IFI6, PRPS2, SP1, GALM, CCNK, FA2H, NRP1, C11orf21, PLEKHB2, PIKFYVE, PHF11,
CDKAL1, CWF19L1, ZBED10P, ARL17A, DIO1, CDON, ZC3H6, ANKRD18A, RAB14, CLEC4F, ZBTB18, EPPIN-WFDC6, CCDC73, DELE1, POLR3G, PIGC, CLEC4M, MARCHF9, FANCD2, CHST15, CACNA1E, LEPROTL1, TMEM185A, MAGT1, SLC15A2,
MPC1, MFAP3L, NKD1, ERC2, CHRDL1, AZI2, MBP, ABL1, LIX1, ZNF33B, CENPA, SECISBP2L, SMAD2, TRERF1, FUT2, ITPA, RERG, CCNO, HMGN1, GPHN, CERS5, MAP3K14, DPF2, FKBP5, DMAC1,
SETD2, ATP1B3, LORICRIN, SIRT5, SENP5, PHTF2, PACSIN2, PHEX, CHODL, CNOT6L, SLC30A8, SLC25A15, ATP13A3, TACR3, SLC16A9, NAALAD2, VAMP4, CT55, MRPL15, TTLL12, IFT38, CERKL, ZCCHC17, NDUFAF5, CALHM3,
LPXN, MAPK4, CCDC198, ZNF691, ALG6, WDR35, GPN1, ZFP14, RUNDC1, INSR, PTHLH, RTF1, NTSR2, SNX6, DRP2, CTU1, RSKR, GPR63, KCNJ11, ELOVL6, ZNF529, USP7, PRKCG, NWD1, APOOL,
PUDP, MAP4K1, KRT77, LXN, NT5E, E2F6, KLF16, CCDC9B, TKFC, FBXL7, RCOR3, ITM2B, FAM162A, MYCBP, GJB2, CRY1, ALS2, BTN2A2, CSNK1A1, SLC26A9, IFT74, ERI2, EPS15L1, XKR8, CYP11B1,
ZNF649, CSF3, UROD, GPD1L, ATP6V1G2, UQCRB, ELFN2, ELOVL5, ENKUR, NMNAT1, IFT70A, LCP1, EOGT, CFP, PPIE, PRR27, SLC28A1, POPDC2, CLDN11, MPIG6B, NFE2, CSRP3, MAT2A, BLOC1S5, CSNK1A1L,
CARF, PCDHB6, ARID1B, FZD10, HNF4A, APOA4, ANLN, ANXA13, FBXL22, POSTN, PRR11, SP100, ZNF257, BDP1, VPS26A, ZNF100, FREM2, EPB41L2, NAALADL2, KGD4, DLST, RBM23, PTPRF, TRIOBP, WDR17,
GSTM4, SCNN1A, P2RY1, RBM41, TRIM7, TMEM106B, ZNF623, ETNK1, GNRHR, ZKSCAN1, TPM2, STK10, UQCRQ, GRK5, UBE2W, ARMCX5, ARSD, TMEM86A, AQP11, IRX5, NAA30, VAMP3, WBP2NL, SIAE, MPZL2,
NPY1R, PEX12, NNT, SEMA3D, CD86, HAUS6, CIBAR1, MAP10, TRMT10A, FBLIM1, COQ7, PRELID1, ZNF442, SLC25A38, PADI3, ELL3, CD28, GTF2H3, TSPYL5, GPN3, SNX29, SACK1H, ATP5MG, PEAR1, TXNDC5,
NPFFR2, TXNDC8, SPRY4, SLC36A3, MUC13, DDIT4L, TMEM25, CALD1, SERPINE2, MAP4K4, GALNT4, SLC6A2, COX10, ZNF641, DCAF5, CXCL13, RICTOR, CD200, CSKMT, PPARGC1A, RIGI, ZNF282, OSGIN2, GJB3, PTGDR,
ZNF135, P2RX1, ESPL1, CDK2, TTBK2, KCNK3, CAPRIN2, POC1B-GALNT4, GNAL, LYG1, C1orf198, GNG7, PSMD8, SEPTIN4, COQ10A, ZSWIM6, DDAH2, CCNG1, GORAB, PDSS2, STK38, ZNF474, MUC7, LIN52, DHH,
MARVELD2, UGP2, SNCA, PIK3R5, SPDYA, STUM, RUNDC3B, ASAP1, ZNF81, SRGAP2, INPP5J, ABCB5, SCRN3, ENSA, KHDRBS3, CCNE2, ERCC6, RNF185, RWDD4

Gene list: hsa-miR-3975
Link: http://www.targetscan.org/cgi-bin/targetscan/vert_70/targetscan.cgi?mirg=hsa-miR-3975
